superpathway of choline degradation to L-serine
Homo sapiens, Biocyc, Enrichment Map gene sets

Identifier: PWY66-414

Genes (6):
- ALDH7A1 (aldehyde dehydrogenase 7 family member A1)
- BHMT (betaine--homocysteine S-methyltransferase)
- CHDH (choline dehydrogenase)
- DMGDH (dimethylglycine dehydrogenase)
- SHMT1 (serine hydroxymethyltransferase 1)
- SHMT2 (serine hydroxymethyltransferase 2)
